serine C-palmitoyltransferase activity (GO:0004758)
Homo sapiens, miEAA, GO Annotations indirect mature

microRNAs (181):
hsa-miR-1-3p, hsa-miR-106a-3p, hsa-miR-106a-5p, hsa-miR-106b-5p, hsa-miR-1178-3p, hsa-miR-1200, hsa-miR-122-5p, hsa-miR-1228-3p, hsa-miR-1247-3p, hsa-miR-1250-3p, hsa-miR-1252-5p, hsa-miR-1273h-5p, hsa-miR-129-5p, hsa-miR-142-5p, hsa-miR-143-3p, hsa-miR-145-5p, hsa-miR-153-5p, hsa-miR-15a-5p, hsa-miR-15b-5p, hsa-miR-16-5p, hsa-miR-17-5p, hsa-miR-181a-5p, hsa-miR-181b-5p, hsa-miR-181c-5p, hsa-miR-181d-5p,
hsa-miR-183-3p, hsa-miR-186-5p, hsa-miR-195-5p, hsa-miR-196a-5p, hsa-miR-196b-5p, hsa-miR-1972, hsa-miR-19a-3p, hsa-miR-19b-3p, hsa-miR-206, hsa-miR-20a-5p, hsa-miR-20b-5p, hsa-miR-21-5p, hsa-miR-210-5p, hsa-miR-215-3p, hsa-miR-221-3p, hsa-miR-2276-3p, hsa-miR-2276-5p, hsa-miR-24-3p, hsa-miR-30b-3p, hsa-miR-30c-1-3p, hsa-miR-30c-2-3p, hsa-miR-3129-3p, hsa-miR-3187-3p, hsa-miR-3189-3p, hsa-miR-3191-5p,
hsa-miR-326, hsa-miR-330-3p, hsa-miR-330-5p, hsa-miR-331-5p, hsa-miR-340-5p, hsa-miR-3606-5p, hsa-miR-3613-3p, hsa-miR-3663-5p, hsa-miR-3667-5p, hsa-miR-3672, hsa-miR-3689a-3p, hsa-miR-3689b-3p, hsa-miR-3689c, hsa-miR-3689d, hsa-miR-374b-5p, hsa-miR-377-5p, hsa-miR-378a-5p, hsa-miR-383-3p, hsa-miR-3927-3p, hsa-miR-3941, hsa-miR-4262, hsa-miR-4284, hsa-miR-4287, hsa-miR-4435, hsa-miR-4452,
hsa-miR-4469, hsa-miR-4476, hsa-miR-4494, hsa-miR-4524a-3p, hsa-miR-4534, hsa-miR-4537, hsa-miR-454-3p, hsa-miR-4635, hsa-miR-4639-5p, hsa-miR-4643, hsa-miR-4650-5p, hsa-miR-466, hsa-miR-4672, hsa-miR-4684-3p, hsa-miR-4685-3p, hsa-miR-4694-3p, hsa-miR-4701-5p, hsa-miR-4716-5p, hsa-miR-4731-3p, hsa-miR-4738-3p, hsa-miR-4749-3p, hsa-miR-4755-3p, hsa-miR-4770, hsa-miR-4772-3p, hsa-miR-4781-3p,
hsa-miR-4797-5p, hsa-miR-4801, hsa-miR-499a-3p, hsa-miR-499b-3p, hsa-miR-5007-5p, hsa-miR-504-3p, hsa-miR-506-5p, hsa-miR-510-3p, hsa-miR-513c-5p, hsa-miR-514b-5p, hsa-miR-518c-5p, hsa-miR-519d-3p, hsa-miR-526b-3p, hsa-miR-544a, hsa-miR-548ao-3p, hsa-miR-548p, hsa-miR-548s, hsa-miR-5581-3p, hsa-miR-5583-5p, hsa-miR-5586-3p, hsa-miR-5590-3p, hsa-miR-564, hsa-miR-5693, hsa-miR-580-5p, hsa-miR-588,
hsa-miR-6086, hsa-miR-6088, hsa-miR-613, hsa-miR-6131, hsa-miR-6134, hsa-miR-642a-3p, hsa-miR-642a-5p, hsa-miR-642b-3p, hsa-miR-6499-3p, hsa-miR-6505-5p, hsa-miR-6507-3p, hsa-miR-6509-5p, hsa-miR-6513-3p, hsa-miR-6514-5p, hsa-miR-655-5p, hsa-miR-662, hsa-miR-6731-5p, hsa-miR-6764-3p, hsa-miR-6773-3p, hsa-miR-6779-5p, hsa-miR-6780a-5p, hsa-miR-6788-3p, hsa-miR-6788-5p, hsa-miR-6790-3p, hsa-miR-6799-5p,
hsa-miR-6801-3p, hsa-miR-6801-5p, hsa-miR-6807-5p, hsa-miR-6810-3p, hsa-miR-6821-3p, hsa-miR-6824-3p, hsa-miR-6831-5p, hsa-miR-6832-5p, hsa-miR-6851-5p, hsa-miR-6864-3p, hsa-miR-6867-3p, hsa-miR-6872-3p, hsa-miR-6876-5p, hsa-miR-6878-5p, hsa-miR-6880-5p, hsa-miR-6892-3p, hsa-miR-7-5p, hsa-miR-7113-3p, hsa-miR-7161-3p, hsa-miR-7847-3p, hsa-miR-7977, hsa-miR-8055, hsa-miR-8064, hsa-miR-8082, hsa-miR-8085,
hsa-miR-8485, hsa-miR-887-5p, hsa-miR-891a-3p, hsa-miR-891b, hsa-miR-92a-3p, hsa-miR-93-5p
